microRNA set: ventral spinal cord interneuron fate commitment (GO:0060579)
Species: Mus musculus
Database: miEAA, GO Annotations indirect mature

microRNAs (1):
- mmu-miR-15a-5p
